# liver regeneration (GO:0097421)

Organism: Rattus norvegicus
Source: miEAA, GO Annotations indirect mature

microRNAs (15):
rno-let-7a-5p rno-let-7d-5p rno-let-7e-5p rno-miR-1-3p rno-miR-107-3p rno-miR-15b-5p rno-miR-16-5p rno-miR-18a-5p rno-miR-21-5p rno-miR-26b-5p rno-miR-29b-1-5p rno-miR-30e-5p rno-miR-322-5p rno-miR-34a-5p rno-miR-494-3p
